microRNA set: GO0006816 calcium ion transport
Species: Rattus norvegicus
Database: miEAA, miRWalk GO mature

microRNAs (5):
rno-miR-328a-3p rno-miR-499-5p rno-miR-1-3p rno-miR-132-3p rno-miR-494-3p
